positive regulation of attachment of mitotic spindle microtubules to kinetochore
Homo sapiens, Gene Ontology annotations

Any process that activates or increases the frequency, rate or extent of attachment of spindle microtubules to kinetochore involved in mitotic sister chromatid segregation.

Identifier: GO:1902425
Synonyms: positive regulation of attachment of spindle microtubules to kinetochore involved in mitosis; positive regulation of attachment of spindle microtubules to kinetochore involved in mitotic sister chromatid segregation; positive regulation of attachment of spindle microtubules to mitotic chromosome; up regulation of attachment of spindle microtubules to kinetochore involved in mitosis; up regulation of attachment of spindle microtubules to kinetochore involved in mitotic sister chromatid segregation; up regulation of attachment of spindle microtubules to mitotic chromosome
Parent terms: is a positive regulation of attachment of spindle microtubules to kinetochore; is a regulation of attachment of mitotic spindle microtubules to kinetochore
Regulates: positively regulates attachment of mitotic spindle microtubules to kinetochore
Child terms with annotated genes: positive regulation of lateral attachment of mitotic spindle microtubules to kinetochore (1)
Aspect: biological process
Evidence codes: IDA direct assay; IMP mutant phenotype; NAS non-traceable author statement

Genes annotated directly (8):
- KAT5 (lysine acetyltransferase 5): involved in, IDA PMID:30409912
- CDCA8 (cell division cycle associated 8): involved in, NAS PMID:17956729
- INCENP (inner centromere protein): involved in, NAS PMID:17956729
- AURKB (aurora kinase B): involved in, NAS PMID:17956729
- HNRNPU (heterogeneous nuclear ribonucleoprotein U): involved in, IMP PMID:21242313
- BIRC5 (baculoviral IAP repeat containing 5): involved in, NAS PMID:17956729
- KAT2B (lysine acetyltransferase 2B): involved in, IDA PMID:23001180
- BECN1 (beclin 1): involved in, IMP PMID:23478334

Complexes and other annotated entities (1):
- Chromosomal passenger complex, AURKB variant: involved in, NAS PMID:17956729
